# MDA-MB-436

Organism: Homo sapiens
Source: Harmonizome dataset COSMIC Cell Line Gene CNV Profiles
Set type: cell line
Association: gene-cell line associations by copy number variation of gene across cell lines
Measurement: copy number variation by microarray

Low copy number (31):
SLIT3, ZDHHC15, BBS9, NT5C3A, RP9, FKBP9, LINC00265, CEP128, DIO2-AS1, DHX34, C5AR2, C5AR1, PCDH9-AS2, PCDH9-AS3, HDGFL3, BNC1, AVL9, ZFYVE26, RAD51B, LOC647264, OR7E156P, PCDH9, FSTL5, DLEU1, VCX2,
MIR651, LINC00221, CCSER1, MACROD2, MACROD2-AS1, BTNL3
